Organism: Canis lupus familiaris
Source: Gene Ontology annotations
Aspect: biological process
Evidence codes: IEA electronic annotation

Genes annotated directly (1):
- PEX14 (peroxisomal biogenesis factor 14): involved in, IEA

GO term: peroxisome transport along microtubule
The directed movement of a peroxisome along a microtubule, mediated by motor proteins.
Identifier: GO:0036250
Parent terms: is a organelle transport along microtubule
